Phenotype: hypogynial long bristle
Species: Drosophila melanogaster
Database: FlyBase phenotype annotations (phenotypic class, or the anatomical structure affected)
Description: Single long sub-apical bristle on the inner surface of each hypogynial posterior lobe, ventral to the three hypogynial short bristles (McQueen et al., 2022).
Identifier: FBbt:00004467
Synonyms: female gonopod long bristle; female gonopod spine bristle; hypogynial chaetic sensillum; hypogynial subapical bristle; hypogynial subapical hair; hypogynial subapical sensillum
Parent terms: is a hypogynial bristle

Genes whose perturbation gives this phenotype (4):
- dpp (decapentaplegic): dpp<10638> PMID:9799432; dpp<αTub84B.PZ> PMID:9799432; dpp<d12> PMID:9799432; 1 more
- en (engrailed): en<αTub84B.PZ> PMID:9799432
- hh (hedgehog): hh<AC> (somatic clone) PMID:9799432; hh<lacZ> PMID:9799432; hh<αTub84B.PB> PMID:9799432; 1 more
- wg (wingless): wg<Act5C.PS> PMID:9799432
